ZNF267 (zinc finger protein 267)
Homo sapiens, ChEA3 tissue library, adipose

Content: genes co-expressed with the factor in samples of this tissue

Co-expressed genes (300):
FAM91A1, PPP1R2, CD99P1, CCDC150P1, LRRC7, YTHDF3, RP11-848G14.2, BMS1P4, UBE2L2, RP11-403I13.4, CEP164P1, RP11-697N18.3, GPR79P, ANTXRLP1, CDH9, AC004381.8, GRM5, MRPL35P3, RP11-508N22.9, SIGLEC22P, SCAMP1, TRGV1, CTD-2547E10.6, RP11-15B24.3, RPL23AP11,
RP11-84A14.6, CTD-2285G11.1, RP11-404P21.9, SPINK7, DPPA2P4, ENPP7P1, RPS10P14, PRSS51, UGT2B17, ENPP7P4, PFN1P4, MS4A15, RP11-403I13.9, RP11-303G3.6, SPTLC1P1, AC009120.3, DEFB109B, C3orf85, CYP4A26P, PPP1R2P1, OR52H2P, CCDC196, CEACAM20, CYP4A27P, CPLX3,
CLVS2, ALPI, AC092835.2, PFN1P3, SLC39A12, HCG22, CTD-2313N18.7, RP11-382B18.5, AC007272.3, ACSM4, CTC-295J13.3, RP11-6B6.3, FAM25A, RP11-343C2.7, ZNF705A, AF001550.9, LGALS9DP, CTD-2666L21.1, RP11-23J9.7, GLUD1P6, RP11-433C9.3, RP11-613H2.1, ANKRD18CP, RP11-343C2.9, RPL13P6,
RP11-119J18.1, XX-FW81066F1.2, RPL23AP34, RP11-123K3.4, HNRNPA1P7, AP005242.1, SRP54-AS1, AC000095.12, MGAM2, HSFY2, COX7BP2, PARP4P3, OR6F1, RP11-586K12.13, ZCCHC12, FAM3D, BRINP3, DUXAP8, GLUD1P2, RP11-672F9.1, PGBD4P3, RP11-885B4.2, RP11-741G21.1, BP-2171C21.2, CLCA4,
SERTM2, RP11-330M2.4, AC016582.2, SI, BMS1P17, ANKRD62P1, CALML3, NBPF5P, RFPL1, RAB40AL, INHCAP, KRTAP5-2, RP11-157L3.6, DEFB109A, RP1-37E16.12, LILRA4, RP11-55J15.2, RP11-77K12.5, KCNJ13, APOA4, LCT, RP3-465N24.5, OR2A4, LINC00674, RNASE2,
CTD-2207L17.1, ANOS2P, IFITM4P, AGAP13P, TPTE2P5, AC144568.4, ENPP7P3, KRT18P60, CHRM1, RP11-402G3.5, RP11-402G3.3, DDN, RP4-614O4.11, UBXN8, FSTL5, RP13-210D15.9, RP11-392E22.5, AC005779.2, RP11-605P22.1, PTP4A1P6, RP11-474N8.9, KCNK4, ZP3RP, RP11-686G8.1, RNY4P13,
RP13-210D15.4, AC130709.1, SERPINA15P, DASS-23B5.1, FAM91A3P, RP5-937E21.8, RP11-113C12.4, RNASE7, RPL23AP64, RP11-23J9.6, SMURF2P1, RP11-213G2.1, ARSLP1, ACMSD, CFAP47, BMS1P22, CCDC175, CTXN2, RP11-193F5.4, KCNJ4, RSU1P2, CASP8AP2, RP11-1223D19.2, RP11-119D9.4, RP11-454P7.3,
RPS21P4, MRPL42P4, RPL7P42, ZNF705EP, BMS1P7, HMGN2P27, HMGN2P38, PDE4DIPP4, PFN1P6, RP3-391O22.3, ST3GAL1P1, RP11-100G15.12, KRT18P12, RP11-307N16.6, RFPL2, EEF1DP7, LY6D, MIPEPP3, RP11-553K23.2, GLYCAM1, CTNNA2, RP11-506B6.7, OR2A1, RP4-533D7.3, CCDC192,
PTCHD3P1, DEFB109D, TMEM238L, RP11-262H14.11, CSPG4P5, FAM25BP, RPSAP41, CPSF1P1, RP11-64D22.5, TRGV3, RP11-401E9.3, AC025263.3, PTMAP4, GJA9, EEF1DP2, CA7, TRIM31, NDP, UPK1A, NUS1P2, RP11-157F24.1, SPDYE18, AF011889.5, RP11-407P15.1, RP11-145E5.5,
RP11-506K19.1, AC007875.2, RP11-50E11.2, RP11-1223D19.1, GIMD1, RP11-815J4.6, CR848007.2, RP11-369J21.13, SUGT1P3, TRIM26BP, DEFB131A, FAM238A, OR8T1P, HMGN2P35, TDH, RP11-248C1.3, PCBP2, VPS11, DEFA6, LA16C-60H5.7, CKS1BP7, RP11-74C1.2, UBE2Q2P6, RP11-231C14.6, STRIP1,
SMIM2, FAM187B2P, LYPD8, MRPS31P4, AC007389.1, H3P4, AC129778.2, ANKFN1, RP11-346M5.1, ACSM5P1, RNASE3, RP11-403P17.5, TRGV2, C3orf86P, RP11-403F21.4, AC007228.8, UGT2B7, RP11-848P1.9, RPL23AP51, SEPTIN14P19, ZFP90, ERLEC1P1, TRGV4, CTD-2104P17.1, CDX1,
SLC17A6, CH17-270A2.2, RPL23AP53, LDC1P, MBL3P, NR2E3, CATSPERZ, AC055876.1, RP11-96L14.7, VMA12, ZNF550, KRT18P7, RP11-295P9.13, ALPP, EVX1, PPP1R2P2, RP3-511B24.5, LMAN1L, OR3A3, AC073464.7, GPR61, RP11-497H16.7, KHDRBS2, KCNJ10, SLC25A24P1
